Organism: Homo sapiens
Source: Harmonizome dataset HMDB Metabolites of Enzymes
Set type: metabolite
Association: protein-metabolite associations by manual literature curation
Measurement: association by literature curation

Genes (39):
- B3GALT5 (beta-1,3-galactosyltransferase 5)
- B3GNT5 (UDP-GlcNAc:betaGal beta-1,3-N-acetylglucosaminyltransferase 5)
- CD1A (CD1a molecule)
- CD1B (CD1b molecule)
- CD1C (CD1c molecule)
- CD1D (CD1d molecule)
- CD1E (CD1e molecule)
- CPTP (ceramide-1-phosphate transfer protein)
- GBA2 (glucosylceramidase beta 2)
- GBGT1 (globoside alpha-1,3-N-acetylgalactosaminyltransferase 1 (FORS blood group))
- GLTP (glycolipid transfer protein)
- GLTPD2 (glycolipid transfer protein domain containing 2)
- GM2A (ganglioside GM2 activator)
- GPAA1 (glycosylphosphatidylinositol anchor attachment 1)
- LBP (lipopolysaccharide binding protein)
- NPC2 (NPC intracellular cholesterol transporter 2)
- PIGA (phosphatidylinositol glycan anchor biosynthesis class A)
- PIGB (phosphatidylinositol glycan anchor biosynthesis class B)
- PIGC (phosphatidylinositol glycan anchor biosynthesis class C)
- PIGF (phosphatidylinositol glycan anchor biosynthesis class F)
- PIGG (phosphatidylinositol glycan anchor biosynthesis class G (EMM blood group))
- PIGH (phosphatidylinositol glycan anchor biosynthesis class H)
- PIGK (phosphatidylinositol glycan anchor biosynthesis class K)
- PIGL (phosphatidylinositol glycan anchor biosynthesis class L)
- PIGM (phosphatidylinositol glycan anchor biosynthesis class M)
- PIGN (phosphatidylinositol glycan anchor biosynthesis class N)
- PIGO (phosphatidylinositol glycan anchor biosynthesis class O)
- PIGP (phosphatidylinositol glycan anchor biosynthesis class P)
- PIGQ (phosphatidylinositol glycan anchor biosynthesis class Q)
- PIGS (phosphatidylinositol glycan anchor biosynthesis class S)
- PIGT (phosphatidylinositol glycan anchor biosynthesis class T)
- PIGU (phosphatidylinositol glycan anchor biosynthesis class U)
- PIGV (phosphatidylinositol glycan anchor biosynthesis class V)
- PIGW (phosphatidylinositol glycan anchor biosynthesis class W)
- PIGX (phosphatidylinositol glycan anchor biosynthesis class X)
- PIGY (phosphatidylinositol glycan anchor biosynthesis class Y)
- PIGZ (phosphatidylinositol glycan anchor biosynthesis class Z (Gwada blood group))
- PLEKHA8 (pleckstrin homology domain containing A8)
- PLEKHA8P1 (pleckstrin homology domain containing A8 pseudogene 1)

Gene set: Ganglioside GT2 (d18:1/26:1(17Z))
Link: http://www.hmdb.ca/metabolites/HMDB12051
